Organism: Mus musculus
Source: Alliance of Genome Resources disease annotations
Evidence codes: IEA electronic annotation; TAS traceable author statement

Associated genes (5):
- AU018091 (expressed sequence AU018091): implicated via orthology, IEA based on HNM1 (Sce)
- Flvcr2 (feline leukemia virus subgroup C cellular receptor 2): implicated, TAS (Flvcr2<tm1.2Tda>) PMID:32369453 | implicated via orthology, IEA based on FLVCR2 (Hsa)
- Slc7a1 (solute carrier family 7 (cationic amino acid transporter, y+ system), member 1): implicated via orthology, IEA based on HNM1 (Sce)
- Slc7a2 (solute carrier family 7 (cationic amino acid transporter, y+ system), member 2): implicated via orthology, IEA based on HNM1 (Sce)
- Slc7a3 (solute carrier family 7 (cationic amino acid transporter, y+ system), member 3): implicated via orthology, IEA based on HNM1 (Sce)

Disease: proliferative vasculopathy and hydranencephaly-hydrocephaly syndrome
A syndrome characterized by hydranencephaly, glomeruloid vasculopathy of the central nervous system and retinal vessels, diffuse clastic ischemic lesions of the brain stem, basal ganglia, and spinal cord with calcifications, and fetal akinesia with arthrogryposis that has material basis in homozygous or compound heterozygous mutation in the FLVCR2 gene on chromosome 14q24.3.
Identifier: DOID:0111666
Synonyms: cerebral proliferative glomeruloid vasculopathy; encephaloclastic proliferative vasculopathy; EPV; FLVCR2-related condition; Fowler syndrome; Fowler vasculopathy
Parent terms: is a autosomal recessive disease; is a syndrome; is a hydranencephaly
